GO term: telomere capping
Species: Dictyostelium discoideum
Database: Gene Ontology annotations
Description: A process in which telomeres are protected from degradation and fusion, thereby ensuring chromosome stability by protecting the ends from both degradation and from being recognized as damaged DNA. May be mediated by specific single- or double-stranded telomeric DNA binding proteins.
Identifier: GO:0016233
Synonyms: telomere end protection
Parent terms: is a telomere maintenance
Aspect: biological process
Evidence codes: IBA biological aspect of ancestor

Genes annotated directly (1):
- DDB_G0286375 (hypothetical protein): involved in, IBA
